microRNA set: positive regulation of interleukin-6 production (GO:0032755)
Species: Homo sapiens
Database: miEAA, GO Annotations indirect mature

microRNAs (985):
hsa-let-7a-2-3p, hsa-let-7a-3p, hsa-let-7a-5p, hsa-let-7b-5p, hsa-let-7c-3p, hsa-let-7c-5p, hsa-let-7d-5p, hsa-let-7e-5p, hsa-let-7f-5p, hsa-let-7g-3p, hsa-let-7g-5p, hsa-let-7i-5p, hsa-miR-1-3p, hsa-miR-100-5p, hsa-miR-101-3p, hsa-miR-101-5p, hsa-miR-103a-2-5p, hsa-miR-105-5p, hsa-miR-106a-3p, hsa-miR-106a-5p, hsa-miR-106b-5p, hsa-miR-107, hsa-miR-10a-5p, hsa-miR-10b-3p, hsa-miR-10b-5p,
hsa-miR-1178-3p, hsa-miR-1178-5p, hsa-miR-1179, hsa-miR-1181, hsa-miR-1182, hsa-miR-1183, hsa-miR-1184, hsa-miR-1185-5p, hsa-miR-1193, hsa-miR-1200, hsa-miR-122-3p, hsa-miR-122-5p, hsa-miR-1224-3p, hsa-miR-1225-3p, hsa-miR-1226-5p, hsa-miR-1228-3p, hsa-miR-1229-5p, hsa-miR-1233-3p, hsa-miR-1234-3p, hsa-miR-1236-3p, hsa-miR-1236-5p, hsa-miR-1237-3p, hsa-miR-1238-3p, hsa-miR-124-3p, hsa-miR-124-5p,
hsa-miR-1245a, hsa-miR-1247-3p, hsa-miR-1248, hsa-miR-1249-3p, hsa-miR-1249-5p, hsa-miR-1250-3p, hsa-miR-1251-3p, hsa-miR-1252-3p, hsa-miR-125a-3p, hsa-miR-125a-5p, hsa-miR-125b-5p, hsa-miR-126-5p, hsa-miR-1260b, hsa-miR-1266-3p, hsa-miR-1266-5p, hsa-miR-1267, hsa-miR-127-3p, hsa-miR-127-5p, hsa-miR-1273h-5p, hsa-miR-1276, hsa-miR-1277-3p, hsa-miR-1277-5p, hsa-miR-128-3p, hsa-miR-1281, hsa-miR-1285-3p,
hsa-miR-1288-5p, hsa-miR-129-5p, hsa-miR-1291, hsa-miR-1292-3p, hsa-miR-1294, hsa-miR-1297, hsa-miR-1303, hsa-miR-1304-3p, hsa-miR-1304-5p, hsa-miR-1306-5p, hsa-miR-1307-3p, hsa-miR-130a-3p, hsa-miR-130a-5p, hsa-miR-130b-3p, hsa-miR-130b-5p, hsa-miR-1324, hsa-miR-133a-3p, hsa-miR-133b, hsa-miR-134-5p, hsa-miR-1343-3p, hsa-miR-135a-3p, hsa-miR-135a-5p, hsa-miR-135b-5p, hsa-miR-136-5p, hsa-miR-137-3p,
hsa-miR-138-1-3p, hsa-miR-138-2-3p, hsa-miR-138-5p, hsa-miR-141-5p, hsa-miR-142-3p, hsa-miR-143-3p, hsa-miR-144-3p, hsa-miR-145-5p, hsa-miR-1468-3p, hsa-miR-1468-5p, hsa-miR-146a-3p, hsa-miR-146a-5p, hsa-miR-146b-5p, hsa-miR-148a-3p, hsa-miR-148b-3p, hsa-miR-149-3p, hsa-miR-149-5p, hsa-miR-150-5p, hsa-miR-151a-3p, hsa-miR-153-3p, hsa-miR-1537-3p, hsa-miR-154-3p, hsa-miR-154-5p, hsa-miR-155-3p, hsa-miR-155-5p,
hsa-miR-15a-3p, hsa-miR-15a-5p, hsa-miR-15b-5p, hsa-miR-16-1-3p, hsa-miR-16-5p, hsa-miR-17-3p, hsa-miR-17-5p, hsa-miR-181a-5p, hsa-miR-181b-2-3p, hsa-miR-181b-3p, hsa-miR-181b-5p, hsa-miR-181c-5p, hsa-miR-181d-5p, hsa-miR-1827, hsa-miR-183-3p, hsa-miR-183-5p, hsa-miR-186-3p, hsa-miR-186-5p, hsa-miR-187-3p, hsa-miR-18a-3p, hsa-miR-18a-5p, hsa-miR-18b-5p, hsa-miR-190a-3p, hsa-miR-191-3p, hsa-miR-191-5p,
hsa-miR-1910-3p, hsa-miR-1911-3p, hsa-miR-1913, hsa-miR-1914-3p, hsa-miR-1915-3p, hsa-miR-192-5p, hsa-miR-193a-3p, hsa-miR-193a-5p, hsa-miR-193b-3p, hsa-miR-193b-5p, hsa-miR-194-3p, hsa-miR-195-5p, hsa-miR-196a-3p, hsa-miR-196a-5p, hsa-miR-197-3p, hsa-miR-197-5p, hsa-miR-1976, hsa-miR-198, hsa-miR-19a-3p, hsa-miR-19b-3p, hsa-miR-200a-3p, hsa-miR-202-3p, hsa-miR-203a-3p, hsa-miR-203b-3p, hsa-miR-204-3p,
hsa-miR-204-5p, hsa-miR-205-3p, hsa-miR-205-5p, hsa-miR-2052, hsa-miR-206, hsa-miR-208a-3p, hsa-miR-208b-3p, hsa-miR-20a-5p, hsa-miR-20b-5p, hsa-miR-21-3p, hsa-miR-21-5p, hsa-miR-210-3p, hsa-miR-211-3p, hsa-miR-211-5p, hsa-miR-2114-3p, hsa-miR-2115-3p, hsa-miR-2115-5p, hsa-miR-2116-3p, hsa-miR-212-5p, hsa-miR-214-3p, hsa-miR-214-5p, hsa-miR-215-5p, hsa-miR-216b-3p, hsa-miR-218-5p, hsa-miR-219a-1-3p,
hsa-miR-22-3p, hsa-miR-221-5p, hsa-miR-222-3p, hsa-miR-223-3p, hsa-miR-223-5p, hsa-miR-224-3p, hsa-miR-2276-5p, hsa-miR-2392, hsa-miR-23a-3p, hsa-miR-23a-5p, hsa-miR-23b-3p, hsa-miR-23b-5p, hsa-miR-23c, hsa-miR-24-3p, hsa-miR-2467-3p, hsa-miR-2467-5p, hsa-miR-25-3p, hsa-miR-25-5p, hsa-miR-2681-5p, hsa-miR-26a-5p, hsa-miR-26b-5p, hsa-miR-27a-3p, hsa-miR-297, hsa-miR-298, hsa-miR-299-5p,
hsa-miR-29a-3p, hsa-miR-29a-5p, hsa-miR-29b-1-5p, hsa-miR-29b-2-5p, hsa-miR-29b-3p, hsa-miR-29c-3p, hsa-miR-300, hsa-miR-301a-3p, hsa-miR-301a-5p, hsa-miR-301b-3p, hsa-miR-301b-5p, hsa-miR-302a-3p, hsa-miR-302b-3p, hsa-miR-302b-5p, hsa-miR-302c-3p, hsa-miR-302c-5p, hsa-miR-302d-3p, hsa-miR-302d-5p, hsa-miR-302e, hsa-miR-302f, hsa-miR-3065-5p, hsa-miR-3074-5p, hsa-miR-30a-3p, hsa-miR-30a-5p, hsa-miR-30b-3p,
hsa-miR-30b-5p, hsa-miR-30c-1-3p, hsa-miR-30c-2-3p, hsa-miR-30c-5p, hsa-miR-30d-5p, hsa-miR-30e-5p, hsa-miR-31-5p, hsa-miR-3118, hsa-miR-3120-3p, hsa-miR-3120-5p, hsa-miR-3122, hsa-miR-3124-3p, hsa-miR-3126-5p, hsa-miR-3130-3p, hsa-miR-3132, hsa-miR-3134, hsa-miR-3135b, hsa-miR-3136-5p, hsa-miR-3143, hsa-miR-3150b-3p, hsa-miR-3152-3p, hsa-miR-3153, hsa-miR-3155a, hsa-miR-3155b, hsa-miR-3156-5p,
hsa-miR-3157-5p, hsa-miR-3162-3p, hsa-miR-3163, hsa-miR-3167, hsa-miR-3173-5p, hsa-miR-3174, hsa-miR-3175, hsa-miR-3177-5p, hsa-miR-3179, hsa-miR-3182, hsa-miR-3184-5p, hsa-miR-3185, hsa-miR-3187-3p, hsa-miR-3187-5p, hsa-miR-3188, hsa-miR-3190-5p, hsa-miR-3191-5p, hsa-miR-3194-5p, hsa-miR-3199, hsa-miR-32-5p, hsa-miR-3202, hsa-miR-320a-3p, hsa-miR-320b, hsa-miR-320c, hsa-miR-323a-3p,
hsa-miR-323b-5p, hsa-miR-324-3p, hsa-miR-324-5p, hsa-miR-328-3p, hsa-miR-329-3p, hsa-miR-331-3p, hsa-miR-331-5p, hsa-miR-335-3p, hsa-miR-335-5p, hsa-miR-337-3p, hsa-miR-338-3p, hsa-miR-33a-3p, hsa-miR-33a-5p, hsa-miR-33b-3p, hsa-miR-33b-5p, hsa-miR-340-3p, hsa-miR-340-5p, hsa-miR-342-5p, hsa-miR-346, hsa-miR-34a-5p, hsa-miR-34b-3p, hsa-miR-34c-5p, hsa-miR-3605-5p, hsa-miR-3606-3p, hsa-miR-3606-5p,
hsa-miR-3609, hsa-miR-361-5p, hsa-miR-3611, hsa-miR-3612, hsa-miR-3613-3p, hsa-miR-3614-5p, hsa-miR-3619-3p, hsa-miR-362-3p, hsa-miR-3620-3p, hsa-miR-363-3p, hsa-miR-3646, hsa-miR-3652, hsa-miR-3658, hsa-miR-3659, hsa-miR-365a-3p, hsa-miR-365a-5p, hsa-miR-365b-3p, hsa-miR-365b-5p, hsa-miR-3662, hsa-miR-3663-3p, hsa-miR-3663-5p, hsa-miR-3664-5p, hsa-miR-3666, hsa-miR-367-3p, hsa-miR-367-5p,
hsa-miR-3672, hsa-miR-3674, hsa-miR-3677-5p, hsa-miR-3678-3p, hsa-miR-3679-5p, hsa-miR-3680-3p, hsa-miR-3685, hsa-miR-3686, hsa-miR-3688-3p, hsa-miR-3689a-3p, hsa-miR-3689b-3p, hsa-miR-3689c, hsa-miR-3689d, hsa-miR-3691-5p, hsa-miR-371b-3p, hsa-miR-372-3p, hsa-miR-373-3p, hsa-miR-374a-5p, hsa-miR-374b-3p, hsa-miR-374c-3p, hsa-miR-374c-5p, hsa-miR-375-3p, hsa-miR-377-3p, hsa-miR-377-5p, hsa-miR-378a-5p,
hsa-miR-381-3p, hsa-miR-383-3p, hsa-miR-383-5p, hsa-miR-384, hsa-miR-3908, hsa-miR-3913-5p, hsa-miR-3920, hsa-miR-3921, hsa-miR-3922-5p, hsa-miR-3923, hsa-miR-3924, hsa-miR-3934-5p, hsa-miR-3941, hsa-miR-3943, hsa-miR-3975, hsa-miR-3977, hsa-miR-3978, hsa-miR-409-3p, hsa-miR-410-3p, hsa-miR-410-5p, hsa-miR-423-3p, hsa-miR-423-5p, hsa-miR-424-3p, hsa-miR-424-5p, hsa-miR-425-3p,
hsa-miR-4252, hsa-miR-4257, hsa-miR-4270, hsa-miR-4275, hsa-miR-4279, hsa-miR-4284, hsa-miR-4295, hsa-miR-4297, hsa-miR-4303, hsa-miR-4307, hsa-miR-431-5p, hsa-miR-4311, hsa-miR-4316, hsa-miR-4323, hsa-miR-4324, hsa-miR-4325, hsa-miR-4330, hsa-miR-4418, hsa-miR-4420, hsa-miR-4423-5p, hsa-miR-4424, hsa-miR-4426, hsa-miR-4427, hsa-miR-4430, hsa-miR-4433a-3p,
hsa-miR-4433b-3p, hsa-miR-4434, hsa-miR-4435, hsa-miR-4436a, hsa-miR-4437, hsa-miR-4438, hsa-miR-4439, hsa-miR-4441, hsa-miR-4446-5p, hsa-miR-4452, hsa-miR-4454, hsa-miR-4455, hsa-miR-4458, hsa-miR-4460, hsa-miR-4465, hsa-miR-4466, hsa-miR-4469, hsa-miR-4471, hsa-miR-4475, hsa-miR-4476, hsa-miR-4484, hsa-miR-4485-5p, hsa-miR-4495, hsa-miR-4500, hsa-miR-4509,
hsa-miR-450a-1-3p, hsa-miR-450b-5p, hsa-miR-4510, hsa-miR-4513, hsa-miR-4516, hsa-miR-4518, hsa-miR-451a, hsa-miR-452-3p, hsa-miR-452-5p, hsa-miR-4524a-5p, hsa-miR-4524b-5p, hsa-miR-4525, hsa-miR-4528, hsa-miR-4529-5p, hsa-miR-4531, hsa-miR-4534, hsa-miR-4537, hsa-miR-454-3p, hsa-miR-455-3p, hsa-miR-4635, hsa-miR-4637, hsa-miR-4638-5p, hsa-miR-4639-3p, hsa-miR-4642, hsa-miR-4643,
hsa-miR-4645-5p, hsa-miR-4646-5p, hsa-miR-4647, hsa-miR-4651, hsa-miR-4653-5p, hsa-miR-4659a-3p, hsa-miR-4659b-3p, hsa-miR-466, hsa-miR-4662a-5p, hsa-miR-4662b, hsa-miR-4664-5p, hsa-miR-4668-3p, hsa-miR-4668-5p, hsa-miR-4671-3p, hsa-miR-4672, hsa-miR-4673, hsa-miR-4674, hsa-miR-4676-5p, hsa-miR-4678, hsa-miR-4680-3p, hsa-miR-4680-5p, hsa-miR-4682, hsa-miR-4684-5p, hsa-miR-4685-5p, hsa-miR-4690-3p,
hsa-miR-4691-5p, hsa-miR-4694-3p, hsa-miR-4695-3p, hsa-miR-4695-5p, hsa-miR-4698, hsa-miR-4699-3p, hsa-miR-4701-5p, hsa-miR-4703-3p, hsa-miR-4706, hsa-miR-4707-3p, hsa-miR-4709-3p, hsa-miR-4710, hsa-miR-4713-5p, hsa-miR-4715-5p, hsa-miR-4717-3p, hsa-miR-4717-5p, hsa-miR-4720-3p, hsa-miR-4722-3p, hsa-miR-4726-3p, hsa-miR-4727-3p, hsa-miR-4728-5p, hsa-miR-4731-5p, hsa-miR-4733-3p, hsa-miR-4735-3p, hsa-miR-4735-5p,
hsa-miR-4738-3p, hsa-miR-4740-3p, hsa-miR-4742-3p, hsa-miR-4742-5p, hsa-miR-4743-5p, hsa-miR-4744, hsa-miR-4746-3p, hsa-miR-4747-5p, hsa-miR-4749-5p, hsa-miR-4753-3p, hsa-miR-4753-5p, hsa-miR-4755-3p, hsa-miR-4755-5p, hsa-miR-4757-5p, hsa-miR-4761-5p, hsa-miR-4762-3p, hsa-miR-4763-5p, hsa-miR-4766-5p, hsa-miR-4768-3p, hsa-miR-4768-5p, hsa-miR-4772-3p, hsa-miR-4773, hsa-miR-4777-3p, hsa-miR-4778-3p, hsa-miR-4780,
hsa-miR-4784, hsa-miR-4786-5p, hsa-miR-4789-3p, hsa-miR-4789-5p, hsa-miR-4793-3p, hsa-miR-4793-5p, hsa-miR-4795-3p, hsa-miR-4795-5p, hsa-miR-4796-3p, hsa-miR-4797-5p, hsa-miR-4798-5p, hsa-miR-4802-3p, hsa-miR-4804-3p, hsa-miR-483-3p, hsa-miR-483-5p, hsa-miR-484, hsa-miR-485-5p, hsa-miR-486-3p, hsa-miR-487b-3p, hsa-miR-488-3p, hsa-miR-489-3p, hsa-miR-490-3p, hsa-miR-490-5p, hsa-miR-494-5p, hsa-miR-495-3p,
hsa-miR-495-5p, hsa-miR-497-5p, hsa-miR-498-5p, hsa-miR-499a-5p, hsa-miR-5000-3p, hsa-miR-5001-3p, hsa-miR-5002-3p, hsa-miR-5003-3p, hsa-miR-5003-5p, hsa-miR-5006-3p, hsa-miR-500a-3p, hsa-miR-500a-5p, hsa-miR-500b-3p, hsa-miR-501-5p, hsa-miR-5010-5p, hsa-miR-5011-5p, hsa-miR-504-3p, hsa-miR-504-5p, hsa-miR-505-3p, hsa-miR-506-5p, hsa-miR-507, hsa-miR-508-5p, hsa-miR-5089-5p, hsa-miR-509-3-5p, hsa-miR-509-5p,
hsa-miR-5093, hsa-miR-510-3p, hsa-miR-510-5p, hsa-miR-511-3p, hsa-miR-512-3p, hsa-miR-513a-3p, hsa-miR-513c-3p, hsa-miR-515-3p, hsa-miR-515-5p, hsa-miR-516a-3p, hsa-miR-516b-3p, hsa-miR-5186, hsa-miR-5187-3p, hsa-miR-5187-5p, hsa-miR-5189-5p, hsa-miR-518a-5p, hsa-miR-5190, hsa-miR-5193, hsa-miR-5194, hsa-miR-5196-3p, hsa-miR-5196-5p, hsa-miR-5197-5p, hsa-miR-519a-3p, hsa-miR-519b-3p, hsa-miR-519c-3p,
hsa-miR-519d-3p, hsa-miR-519d-5p, hsa-miR-519e-3p, hsa-miR-519e-5p, hsa-miR-520a-3p, hsa-miR-520b-3p, hsa-miR-520c-3p, hsa-miR-520d-3p, hsa-miR-520e-3p, hsa-miR-520g-3p, hsa-miR-520h, hsa-miR-522-3p, hsa-miR-526b-3p, hsa-miR-526b-5p, hsa-miR-527, hsa-miR-532-3p, hsa-miR-532-5p, hsa-miR-539-5p, hsa-miR-542-3p, hsa-miR-543, hsa-miR-544a, hsa-miR-544b, hsa-miR-545-5p, hsa-miR-548a-3p, hsa-miR-548aa,
hsa-miR-548ac, hsa-miR-548ad-3p, hsa-miR-548ae-3p, hsa-miR-548ah-3p, hsa-miR-548ah-5p, hsa-miR-548aj-3p, hsa-miR-548aj-5p, hsa-miR-548am-3p, hsa-miR-548ap-3p, hsa-miR-548aq-3p, hsa-miR-548ar-3p, hsa-miR-548at-3p, hsa-miR-548av-3p, hsa-miR-548aw, hsa-miR-548ay-3p, hsa-miR-548az-3p, hsa-miR-548az-5p, hsa-miR-548bb-3p, hsa-miR-548c-3p, hsa-miR-548d-3p, hsa-miR-548e-3p, hsa-miR-548e-5p, hsa-miR-548f-3p, hsa-miR-548f-5p, hsa-miR-548g-3p,
hsa-miR-548g-5p, hsa-miR-548h-3p, hsa-miR-548j-3p, hsa-miR-548n, hsa-miR-548s, hsa-miR-548t-3p, hsa-miR-548t-5p, hsa-miR-548u, hsa-miR-548x-3p, hsa-miR-548x-5p, hsa-miR-548z, hsa-miR-551b-5p, hsa-miR-557, hsa-miR-5571-3p, hsa-miR-5571-5p, hsa-miR-5581-3p, hsa-miR-5581-5p, hsa-miR-5582-3p, hsa-miR-5584-5p, hsa-miR-5586-3p, hsa-miR-5587-5p, hsa-miR-5589-3p, hsa-miR-5589-5p, hsa-miR-561-3p, hsa-miR-561-5p,
hsa-miR-567, hsa-miR-5680, hsa-miR-5681a, hsa-miR-5683, hsa-miR-5685, hsa-miR-5688, hsa-miR-5690, hsa-miR-5693, hsa-miR-5695, hsa-miR-5696, hsa-miR-5699-5p, hsa-miR-570-3p, hsa-miR-5702, hsa-miR-5703, hsa-miR-571, hsa-miR-574-5p, hsa-miR-575, hsa-miR-576-5p, hsa-miR-578, hsa-miR-579-3p, hsa-miR-580-3p, hsa-miR-583, hsa-miR-586, hsa-miR-588, hsa-miR-595,
hsa-miR-603, hsa-miR-6072, hsa-miR-6073, hsa-miR-6077, hsa-miR-608, hsa-miR-6083, hsa-miR-6086, hsa-miR-612, hsa-miR-6127, hsa-miR-6129, hsa-miR-6130, hsa-miR-6131, hsa-miR-6133, hsa-miR-6134, hsa-miR-615-3p, hsa-miR-618, hsa-miR-619-5p, hsa-miR-623, hsa-miR-624-3p, hsa-miR-624-5p, hsa-miR-625-3p, hsa-miR-627-3p, hsa-miR-629-3p, hsa-miR-630, hsa-miR-640,
hsa-miR-642a-3p, hsa-miR-642a-5p, hsa-miR-642b-3p, hsa-miR-648, hsa-miR-649, hsa-miR-6499-3p, hsa-miR-650, hsa-miR-6501-3p, hsa-miR-6501-5p, hsa-miR-6502-3p, hsa-miR-6504-3p, hsa-miR-6506-5p, hsa-miR-6509-5p, hsa-miR-6511a-5p, hsa-miR-6512-3p, hsa-miR-6512-5p, hsa-miR-6513-3p, hsa-miR-6513-5p, hsa-miR-6514-3p, hsa-miR-6515-3p, hsa-miR-6516-3p, hsa-miR-6516-5p, hsa-miR-652-3p, hsa-miR-652-5p, hsa-miR-653-5p,
hsa-miR-655-3p, hsa-miR-656-3p, hsa-miR-658, hsa-miR-659-3p, hsa-miR-660-3p, hsa-miR-661, hsa-miR-664b-3p, hsa-miR-670-3p, hsa-miR-6715b-3p, hsa-miR-6717-5p, hsa-miR-6720-5p, hsa-miR-6726-3p, hsa-miR-6727-3p, hsa-miR-6729-3p, hsa-miR-6730-5p, hsa-miR-6731-5p, hsa-miR-6732-3p, hsa-miR-6733-5p, hsa-miR-6734-5p, hsa-miR-6736-3p, hsa-miR-6737-5p, hsa-miR-6738-3p, hsa-miR-6738-5p, hsa-miR-6739-5p, hsa-miR-6741-3p,
hsa-miR-6742-3p, hsa-miR-6743-3p, hsa-miR-6744-3p, hsa-miR-6746-5p, hsa-miR-6747-3p, hsa-miR-6747-5p, hsa-miR-6749-3p, hsa-miR-675-5p, hsa-miR-6750-5p, hsa-miR-6753-5p, hsa-miR-6754-5p, hsa-miR-6755-5p, hsa-miR-676-5p, hsa-miR-6760-5p, hsa-miR-6762-3p, hsa-miR-6764-5p, hsa-miR-6765-5p, hsa-miR-6768-3p, hsa-miR-6769a-3p, hsa-miR-6771-3p, hsa-miR-6771-5p, hsa-miR-6775-3p, hsa-miR-6778-3p, hsa-miR-6779-5p, hsa-miR-6780a-3p,
hsa-miR-6780a-5p, hsa-miR-6780b-3p, hsa-miR-6783-3p, hsa-miR-6785-5p, hsa-miR-6787-3p, hsa-miR-6788-5p, hsa-miR-6789-3p, hsa-miR-6790-3p, hsa-miR-6791-3p, hsa-miR-6792-3p, hsa-miR-6793-3p, hsa-miR-6794-3p, hsa-miR-6795-5p, hsa-miR-6797-5p, hsa-miR-6798-5p, hsa-miR-6799-3p, hsa-miR-6799-5p, hsa-miR-6801-5p, hsa-miR-6802-3p, hsa-miR-6807-5p, hsa-miR-6809-3p, hsa-miR-6809-5p, hsa-miR-6811-3p, hsa-miR-6812-5p, hsa-miR-6813-3p,
hsa-miR-6814-5p, hsa-miR-6817-3p, hsa-miR-6819-5p, hsa-miR-6821-3p, hsa-miR-6822-5p, hsa-miR-6823-3p, hsa-miR-6825-5p, hsa-miR-6826-5p, hsa-miR-6827-3p, hsa-miR-6829-3p, hsa-miR-6832-3p, hsa-miR-6832-5p, hsa-miR-6833-3p, hsa-miR-6834-5p, hsa-miR-6836-3p, hsa-miR-6837-5p, hsa-miR-6838-5p, hsa-miR-6839-3p, hsa-miR-6840-3p, hsa-miR-6841-5p, hsa-miR-6843-3p, hsa-miR-6844, hsa-miR-6845-3p, hsa-miR-6847-3p, hsa-miR-6848-3p,
hsa-miR-6849-3p, hsa-miR-6851-3p, hsa-miR-6851-5p, hsa-miR-6852-5p, hsa-miR-6855-3p, hsa-miR-6857-3p, hsa-miR-6858-3p, hsa-miR-6860, hsa-miR-6861-5p, hsa-miR-6864-3p, hsa-miR-6865-3p, hsa-miR-6867-3p, hsa-miR-6868-3p, hsa-miR-6869-5p, hsa-miR-6870-3p, hsa-miR-6871-3p, hsa-miR-6871-5p, hsa-miR-6872-3p, hsa-miR-6873-3p, hsa-miR-6875-3p, hsa-miR-6875-5p, hsa-miR-6876-5p, hsa-miR-6878-3p, hsa-miR-6878-5p, hsa-miR-6881-3p,
hsa-miR-6883-5p, hsa-miR-6884-5p, hsa-miR-6885-3p, hsa-miR-6887-5p, hsa-miR-6888-3p, hsa-miR-6890-3p, hsa-miR-6890-5p, hsa-miR-6891-3p, hsa-miR-6892-3p, hsa-miR-6894-3p, hsa-miR-6894-5p, hsa-miR-7-1-3p, hsa-miR-7-2-3p, hsa-miR-7-5p, hsa-miR-7106-5p, hsa-miR-7107-5p, hsa-miR-7110-3p, hsa-miR-7111-3p, hsa-miR-7113-5p, hsa-miR-7151-3p, hsa-miR-7152-5p, hsa-miR-7153-3p, hsa-miR-7154-3p, hsa-miR-7156-3p, hsa-miR-7158-3p,
hsa-miR-7158-5p, hsa-miR-7160-5p, hsa-miR-7161-5p, hsa-miR-7162-3p, hsa-miR-7162-5p, hsa-miR-744-3p, hsa-miR-744-5p, hsa-miR-758-3p, hsa-miR-759, hsa-miR-764, hsa-miR-765, hsa-miR-766-3p, hsa-miR-766-5p, hsa-miR-767-5p, hsa-miR-769-5p, hsa-miR-7703, hsa-miR-7845-5p, hsa-miR-7847-3p, hsa-miR-7851-3p, hsa-miR-7854-3p, hsa-miR-7856-5p, hsa-miR-7975, hsa-miR-7977, hsa-miR-8052, hsa-miR-8053,
hsa-miR-8059, hsa-miR-8065, hsa-miR-8079, hsa-miR-8082, hsa-miR-8084, hsa-miR-8085, hsa-miR-8086, hsa-miR-8087, hsa-miR-8485, hsa-miR-874-3p, hsa-miR-876-5p, hsa-miR-877-3p, hsa-miR-887-3p, hsa-miR-887-5p, hsa-miR-891a-3p, hsa-miR-891b, hsa-miR-892c-5p, hsa-miR-9-5p, hsa-miR-922, hsa-miR-92a-1-5p, hsa-miR-92a-3p, hsa-miR-92b-3p, hsa-miR-93-3p, hsa-miR-93-5p, hsa-miR-937-5p,
hsa-miR-939-3p, hsa-miR-942-3p, hsa-miR-942-5p, hsa-miR-944, hsa-miR-95-5p, hsa-miR-9500, hsa-miR-96-5p, hsa-miR-98-3p, hsa-miR-98-5p, hsa-miR-99b-3p
